LRIG2
Homo sapiens, miEAA, miRTarBase mature

microRNAs (111):
hsa-miR-887-5p, hsa-miR-6791-3p, hsa-miR-6820-3p, hsa-miR-6778-3p, hsa-miR-7977, hsa-miR-30c-2-3p, hsa-miR-6799-5p, hsa-miR-6786-5p, hsa-miR-4522, hsa-miR-6754-3p, hsa-miR-4284, hsa-miR-6779-5p, hsa-miR-4501, hsa-miR-4638-5p, hsa-miR-4251, hsa-miR-4433a-3p, hsa-miR-423-3p, hsa-miR-377-3p, hsa-miR-6838-5p, hsa-miR-497-5p, hsa-miR-378a-5p, hsa-miR-6837-3p, hsa-miR-16-2-3p, hsa-miR-548c-3p, hsa-miR-6836-3p,
hsa-miR-16-5p, hsa-miR-5001-3p, hsa-miR-4282, hsa-miR-3689c, hsa-miR-424-5p, hsa-miR-338-3p, hsa-miR-6829-3p, hsa-miR-7851-3p, hsa-miR-4329, hsa-miR-8070, hsa-miR-5186, hsa-miR-1200, hsa-miR-6788-5p, hsa-miR-4516, hsa-miR-6780a-5p, hsa-miR-6770-5p, hsa-miR-195-5p, hsa-miR-30c-1-3p, hsa-miR-6785-5p, hsa-miR-6741-3p, hsa-miR-665, hsa-miR-5698, hsa-miR-1236-3p, hsa-miR-4266, hsa-miR-4772-3p,
hsa-miR-6807-5p, hsa-miR-1307-3p, hsa-miR-6890-3p, hsa-miR-24-3p, hsa-miR-4684-5p, hsa-miR-3689b-3p, hsa-miR-134-5p, hsa-miR-143-5p, hsa-miR-383-3p, hsa-miR-490-3p, hsa-miR-195-3p, hsa-miR-34a-3p, hsa-miR-758-3p, hsa-miR-6089, hsa-miR-3192-5p, hsa-miR-4779, hsa-miR-412-3p, hsa-miR-8066, hsa-miR-6875-3p, hsa-miR-450a-1-3p, hsa-miR-6792-5p, hsa-miR-15a-5p, hsa-miR-6883-5p, hsa-miR-6840-3p, hsa-miR-5586-5p,
hsa-miR-4530, hsa-miR-4531, hsa-miR-3118, hsa-miR-3200-5p, hsa-miR-149-3p, hsa-miR-6761-5p, hsa-miR-3164, hsa-miR-5684, hsa-miR-5703, hsa-miR-8485, hsa-miR-4795-5p, hsa-miR-1304-3p, hsa-miR-25-5p, hsa-miR-3689a-3p, hsa-miR-6731-3p, hsa-miR-3190-3p, hsa-miR-3163, hsa-miR-4728-5p, hsa-miR-4503, hsa-miR-4679, hsa-miR-1253, hsa-miR-4695-5p, hsa-miR-3122, hsa-miR-3908, hsa-miR-30b-3p,
hsa-miR-1225-3p, hsa-miR-7106-5p, hsa-miR-1233-3p, hsa-miR-4434, hsa-miR-3913-5p, hsa-miR-1273h-5p, hsa-miR-6499-3p, hsa-miR-1288-5p, hsa-miR-888-3p, hsa-miR-15b-5p, hsa-miR-6513-5p
